Organism: Mus musculus
Source: MSigDB 2026.2.Mm, BioCarta pathways

Members (76):
Atf2, Cebpa, Chuk, Creb1, Daxx, Elk1, Fos, Grb2, Hras, Ikbkb, Jun, Map2k1, Map2k2, Map2k3, Map2k4, Map2k5, Map2k6, Map2k7, Map3k1, Map3k10, Map3k11, Map3k12, Map3k14, Map3k2, Map3k3,
Map3k4, Map3k5, Map3k6, Map3k7, Map3k8, Map4k1, Map4k2, Map4k3, Map4k4, Map4k5, Mapk1, Mapk10, Mapk11, Mapk12, Mapk13, Mapk14, Mapk3, Mapk6, Mapk7, Mapk8, Mapk9, Mapkapk2, Mapkapk5, Max, Mknk1,
Mknk2, Myc, Nfkb1, Nfkbia, Pak1, Pak2, Raf1, Rapgef2, Rela, Ripk1, Rps6ka1, Rps6ka2, Rps6ka3, Rps6ka4, Rps6ka5, Rps6kb1, Rps6kb2, Shc1, Sp1, Stat1, Tgfb1, Tgfb2, Tgfb3, Tgfbr1, Tradd,
Traf2

Gene set: BIOCARTA_MAPK_PATHWAY
MAPKinase Signaling Pathway. The ever evolving mitogen-activated protein kinase (MAP kinase) pathways consist of four major groupings and numerous related proteins which constitute interrelated signal transduction cascades activated by stimuli such as growth factors, stress, cytokines and inflammation. The four major groupings are the Erk (red), JNK or SAPK (blue), p38 (green) and the Big MAPK or ERK5 (light blue) cascades. Signals from cell surface receptors such as GPCRs and growth factor receptors are transduced, directly or via small G proteins such as ras and rac, to multiple tiers of protein kinases that amplify these signals and/or regulate each other. The diagram is organized to illustrate the cascades by the background colors and also the tiers of kinases as indicated down the left hand side and separated by the horizontal dashed lines. In some cascades the first activation tier involves the MAPKKKKs, MAP kinase kinase kinase kinases or MAP4K proteins. The next tier are the serine/threonine MAPKKKs, MAP kinase kinase kinase or MAP3Ks such as RAF, TAK, ASK, and MEKK1. This level has the greatest amount of cross-communication curently known. The serine/threonine/tyrosine MAPKKs, MAP Kinase kinases or MAP2Ks, such as the MKK and MEK kinases, are one step up from the MAP kinase cascade, phosphorylating and activating these kinases. The focal tier, the MAPKs or MAP kinases includes JNK1, p38, and ERKs, and are the kinases that give each cascade its name BR>The endpoints of these cascades, shown in the bottom tier, includes the MAPK activated protein kinases (MAPKAPK) and some of the numerous transcription factors that regulate genes involved in apoptosis, inflammation, cell growth and differentiation NOTES:- The shared color and the bold arrows show the major flow of each cascade. - The smaller arrows indicate cross communication between cascades. In many cases this is restricted to certain cell types or requires additional factors. - Kinases that have been identified as MAP kinases based on sequence or structural homolgies but have not yet been assigned to a cascade have been placed out side the grouping backrgounds. - The PAKs (p21 associated kinases) are not MAPKs but participate in the transduction to the JNK cascade are included for this reason.) - MEK4 appears to function in both the JNK and p38 cascades and so has a mixed color. MEK4 signal is much stronger in the JNK than the p38 cascade and so the bold arrow towards the JNK and the dashed arrow towards the p38 cascade indicate the relative strengths of signaling. - For space and readability concerns not all interactions and stimuli are indicated and the scaffold and phosphatase proteins are not shown.
